Sinusitis
Homo sapiens, Enrichr library GeDiPNet 2023

Set type: genes associated with a disease
Resource: http://gedipnet.bicnirrh.res.in/

Genes (112):
ZMYND10, DNAH11, TNFRSF13B, WAS, ADA, LRRC56, CYBA, RFXANK, TAPBP, DNAAF3, RSPH9, DNAJB13, DNMT3B, ALOX15, DNAAF4, CD79A, BLNK, CIITA, NFKB2, RUNX2, DRC4, IGLL1, HYDIN, DNAAF11, HLA-DPB1,
NCF1, RPGR, PNP, MGP, RSPH3, PTPN22, DNAAF5, IL21R, STK36, HLA-DPA1, IKBKB, SPAG1, DNAI2, RNF168, PPP1R9B, BTK, CD79B, RFX5, DNAH1, NBN, CFTR, CYBB, ATM, IL17RA, RFXAP,
DNAAF19, NCF2, UNC119, AZGP1, MET, DOCK8, MCIDAS, CCNO, RSPH4A, IRF8, CCDC39, ACP5, OFD1, CXCR4, ODAD4, BLM, DNAH5, IL2RG, FCGR3A, TCF3, ODAD2, DNAI1, PIP, HLA-DQA1, CTLA4,
ODAD1, RSPH1, CFAP298, SH3KBP1, LRBA, NME8, NCF4, TAP2, ICOS, TAP1, CR2, DNAAF6, KMT2B, CD19, WIPF1, FMR1, CFAP300, DNAL1, IL13, CFI, DRC1, ODAD3, DNAAF2, GAS2L2, PSMB9,
CYBC1, PRTN3, PGM3, LRRC8A, USB1, PSMB4, IGHM, CCDC40, DRC2, PIK3R1, TNFRSF13C, DNAAF1
